Organism: Mus musculus
Source: MSigDB 2026.2.Mm, GO biological process

Members (9):
- Pik3cd (phosphatidylinositol-4,5-bisphosphate 3-kinase catalytic subunit delta)
- Sirt1 (sirtuin 1)
- Hcar2 (hydroxycarboxylic acid receptor 2)
- Anxa1 (annexin A1)
- Cd44 (CD44 antigen)
- Adipoq (adiponectin, C1Q and collagen domain containing)
- Cdkn2a (cyclin dependent kinase inhibitor 2A)
- Pik3cb (phosphatidylinositol-4,5-bisphosphate 3-kinase catalytic subunit beta)
- Mef2c (myocyte enhancer factor 2C)

Set: GOBP_POSITIVE_REGULATION_OF_MYELOID_CELL_APOPTOTIC_PROCESS
positive regulation of myeloid cell apoptotic process
Exact source: GO:0033034
